# chromatin assembly (GO:0031497)

Organism: Danio rerio
Source: FishEnrichr library GO Biological Process GeneRIF Predicted zscore
Set type: genes predicted for the term from their co-expression with genes already linked to it

Genes (118):
- rad21a (RAD21 cohesin complex component a)
- gar1 (GAR1 ribonucleoprotein)
- heatr1 (HEAT repeat containing 1)
- metap2b (methionyl aminopeptidase 2b)
- ctcf (CCCTC-binding factor (zinc finger protein))
- ctnnb2 (catenin, beta 2)
- sox11b (SRY-box transcription factor 11b)
- sass6 (SAS-6 centriolar assembly protein)
- sae1 (SUMO1 activating enzyme subunit 1)
- hells (helicase, lymphoid specific)
- dld (deltaD)
- apela (apelin receptor early endogenous ligand)
- adar (adenosine deaminase RNA specific)
- esco2 (establishment of sister chromatid cohesion N-acetyltransferase 2)
- sox19a (SRY-box transcription factor 19a)
- vangl2 (VANGL planar cell polarity protein 2)
- ncapd2 (non-SMC condensin I complex, subunit D2)
- ssrp1a (structure specific recognition protein 1a)
- pip5k1aa (phosphatidylinositol-4-phosphate 5-kinase, type I, alpha, a)
- pes1 (pescadillo ribosomal biogenesis factor 1)
- prmt6 (protein arginine methyltransferase 6)
- fgfr1a (fibroblast growth factor receptor 1a)
- akap12b (A-kinase anchoring protein 12b)
- pak4 (p21 protein (Cdc42/Rac)-activated kinase 4)
- ttk (ttk protein kinase)
- fbl (fibrillarin rRNA 2'-O-methyltransferase)
- elavl2 (ELAV like RNA binding protein 2)
- irag2 (inositol 1,4,5-triphosphate receptor associated 2)
- ddx39ab (DExD-box helicase 39Ab)
- lft1 (lefty1)
- ddx27 (DEAD-box helicase 27)
- tp53 (tumor protein p53)
- wee1 (WEE1 G2 checkpoint kinase)
- snai1a (snail family zinc finger 1a)
- epb41l5 (erythrocyte membrane protein band 4.1 like 5)
- ezh2 (enhancer of zeste 2 polycomb repressive complex 2 subunit)
- ccne1 (cyclin E1)
- dvl2 (dishevelled segment polarity protein 2)
- wnt8a (wingless-type MMTV integration site family, member 8a)
- grnb (granulin b)
- desi2 (desumoylating isopeptidase 2)
- aspm (assembly factor for spindle microtubules)
- lama1 (laminin subunit alpha 1)
- gdf3 (growth differentiation factor 3)
- rac1a (Rac family small GTPase 1a)
- utp25 (UTP25 small subunit processor component)
- chd7 (chromodomain helicase DNA binding protein 7)
- sulf1 (sulfatase 1)
- rbpja (recombination signal binding protein for immunoglobulin kappa J region a)
- ddx46 (DEAD-box helicase 46)
- nucleolin (nucleolin multifunctional protein)
- gspt1l (G1 to S phase transition 1, like)
- dkc1 (dyskerin pseudouridine synthase 1)
- ajuba (ajuba LIM protein)
- prpf8 (pre-mRNA processing factor 8)
- cdk2 (cyclin dependent kinase 2)
- hcfc1a (host cell factor C1a)
- pou5f3 (POU domain, class 5, transcription factor 3)
- ctnna1 (catenin alpha 1)
- smyd5 (SMYD family member 5)
- top2a (DNA topoisomerase II alpha)
- aurka (aurora kinase A)
- anln (anillin, actin binding protein)
- piwil2 (piwi-like RNA-mediated gene silencing 2)
- avd (avidin)
- sall4 (spalt-like transcription factor 4)
- smad5 (SMAD family member 5)
- etv4 (ETS variant transcription factor 4)
- tnpo2a (transportin 2a)
- ruvbl1 (RuvB-like AAA ATPase 1)
- plk1 (polo-like kinase 1 (Drosophila))
- eftud2 (elongation factor Tu GTP binding domain containing 2)
- hdac1 (histone deacetylase 1)
- her1 (hairy-related 1)
- actl6a (actin like 6A)
- cenpw (centromere protein W)
- nusap1 (nucleolar and spindle associated protein 1)
- znf574 (zinc finger protein 574)
- alcamb (activated leukocyte cell adhesion molecule b)
- chd8 (chromodomain helicase DNA binding protein 8)
- smo (smoothened, frizzled class receptor)
- tdgf1 (teratocarcinoma-derived growth factor 1)
- ruvbl2 (RuvB-like AAA ATPase 2)
- hes3 (hes family bHLH transcription factor 3)
- nolc1 (nucleolar and coiled-body phosphoprotein 1)
- foxi1 (forkhead box i1)
- pcna (proliferating cell nuclear antigen)
- slc2a10 (solute carrier family 2 member 10)
- cad (carbamoyl-phosphate synthetase 2, aspartate transcarbamylase, and dihydroorotase)
- dhx16 (DEAH-box helicase 16)
- elavl1a (ELAV like RNA binding protein 1a)
- nanog (nanog homeobox)
- med24 (mediator complex subunit 24)
- tbx16 (T-box transcription factor 16)
- foxh1 (forkhead box H1)
- uhrf1 (ubiquitin-like with PHD and ring finger domains 1)
- dtl (denticleless E3 ubiquitin protein ligase adapter)
- arf1 (ARF GTPase 1)
- slc16a1b (solute carrier family 16 member 1b)
- rarab (retinoic acid receptor, alpha b)
- panx1a (pannexin 1a)
- cdt1 (chromatin licensing and DNA replication factor 1)
- cnot8 (CCR4-NOT transcription complex, subunit 8)
- cdc25b (cell division cycle 25B)
- dhfr (dihydrofolate reductase)
- prim1 (DNA primase subunit 1)
- snu13b (SNU13 homolog, small nuclear ribonucleoprotein b (U4/U6.U5))
- llgl1 (LLGL scribble cell polarity complex component 1)
- ror2 (receptor tyrosine kinase-like orphan receptor 2)
- jmjd6 (jumonji domain containing 6, arginine demethylase and lysine hydroxylase)
- fgf3 (fibroblast growth factor 3)
- ncaph (non-SMC condensin I complex, subunit H)
- ccnb2 (cyclin B2)
- smarca4a (SWI/SNF related BAF chromatin remodeling complex subunit ATPase 4a)
- racgap1 (Rac GTPase activating protein 1)
- unga (uracil DNA glycosylase a)
- hmmr (hyaluronan mediated motility receptor)
- selenoh (selenoprotein H)
